MP:0003062 abnormal coping response
Mus musculus, Enrichr library MGI Mammalian Phenotype 2017

Set type: genes associated with a phenotype

Genes (11):
Afm, App, Asxl1, Elmod1, Entpd1, Epc1, Hgs, Mta3, Slc7a11, Stat1, ZNF175
